autosomal dominant sideroblastic anemia 4
Xenopus tropicalis, Alliance of Genome Resources disease annotations

A sideroblastic anemia characterized by an autosomal dominant inheritance pattern.

Identifier: DOID:0060335
Synonyms: AUTOSOMAL DOMINANT SIDEROBLASTIC ANEMIA; SIDBA4; sideroblastic anemia 4
Parent terms: is a autosomal dominant disease; is a sideroblastic anemia
Evidence codes: IEA electronic annotation

Associated genes (1):
- hspa9 (heat shock protein family A (Hsp70) member 9): implicated via orthology, IEA based on HSPA9 (Hsa)
